Organism: Danio rerio
Source: FishEnrichr library GO Biological Process GeneRIF
Set type: genes linked to the term through PubMed papers that mention both

Genes (10):
wnt5b cfdp1 pth4 hamp akt2 wnt9a gpc4 mef2ca kif5ba wls

Gene set: regulation of ossification (GO:0030278)
